Organism: Homo sapiens
Source: Harmonizome dataset Guide to Pharmacology Chemical Ligands of Receptors
Set type: ligand (chemical)
Association: receptor-ligand (chemical) associations by expert curation
Measurement: association by literature curation

Genes (15):
HTR1A, HTR2C, HRH1, HTR7, DRD3, ADRA1D, ADRA1B, HTR2A, HTR1B, HTR1E, HTR6, HTR1D, HTR1F, ADRA1A, DRD2

Gene list: risperidone
A member of the class of pyridopyrimidines that is 2-methyl-6,7,8,9-tetrahydropyrido[1,2-a]pyrimidin-4-one carrying an additional 2-[4-(6-fluoro-1,2-benzoxazol-3-yl)piperidin-1-yl]ethyl group at position 2. (Chemical Entities of Biological Interest Ontology, CHEBI_8871)
Link: http://www.guidetopharmacology.org/GRAC/LigandDisplayForward?ligandId=96
